Organism: Nakaseomyces glabratus CBS 138
Source: Gene Ontology annotations
Aspect: biological process
Evidence codes: IEA electronic annotation

Genes annotated directly (3):
- CAGL0H09504g: acts upstream of or within, IEA
- CAGL0K12100g: acts upstream of or within, IEA
- CAGL0H08371g: acts upstream of or within, IEA

Further genes annotated to more specific terms (2):
CAGL0F03685g, CAGL0L11000g

GO term: porphyrin-containing compound biosynthetic process
The chemical reactions and pathways resulting in the formation of any member of a large group of derivatives or analogs of porphyrin. Porphyrin consists of a ring of four pyrrole nuclei linked each to the next at their alpha positions through a methine group.
Identifier: GO:0006779
Parent terms: is a porphyrin-containing compound metabolic process; is a tetrapyrrole biosynthetic process
Child terms with annotated genes: uroporphyrinogen III biosynthetic process (1); heme biosynthetic process (1)
